Organism: Homo sapiens
Source: miEAA, NPInter precursor

microRNAs (1):
hsa-mir-26a-1

microRNA set: ABCB7
